GO term: response to UV
Species: Canis lupus familiaris
Database: Gene Ontology annotations
Description: Any process that results in a change in state or activity of a cell or an organism (in terms of movement, secretion, enzyme production, gene expression, etc.) as a result of an ultraviolet radiation (UV light) stimulus. Ultraviolet radiation is electromagnetic radiation with a wavelength in the range of 10 to 380 nanometers.
Identifier: GO:0009411
Synonyms: response to ultraviolet light stimulus; response to ultraviolet radiation stimulus; response to UV light stimulus; response to UV radiation stimulus
Parent terms: is a response to light stimulus
Child terms with annotated genes: detection of UV (1); UV protection (4); response to UV-B (9); response to UV-C (6); cellular response to UV (46); response to UV-A (12)
Aspect: biological process
Evidence codes: IBA biological aspect of ancestor; IEA electronic annotation

Genes annotated directly (2):
- DDB2 (damage specific DNA binding protein 2): involved in, IBA; IEA
- UVSSA (UV stimulated scaffold protein A): involved in, IEA; IBA

Genes annotated directly: involved in, IEA (21):
DTL, SIRT6, PRIMPOL, BRSK1, MAP2K7, CCAR2, USF1, ERCC8, UBE2B, ERCC5, CDKN2D, ERCC4, CASP9, PRKAA1, PCLAF, TRIM32, MEN1, USP1, TP53I13, ZRANB3, SPRTN

Further genes annotated to more specific terms (55):
- DDB1 (damage specific DNA binding protein 1)
- EIF2S1 (eukaryotic translation initiation factor 2 subunit alpha)
- ACTR5 (actin related protein 5)
- RELA (RELA proto-oncogene, NF-kB subunit)
- PPID (peptidylprolyl isomerase D)
- CRIP1 (cysteine rich protein 1)
- A0A8I3NG29
- GPX1 (glutathione peroxidase 1)
- TIMP1 (TIMP metallopeptidase inhibitor 1)
- MFAP4 (microfibril associated protein 4)
- BCL3 (BCL3 transcription coactivator)
- DSG1 (desmoglein 1)
- NLRP1 (NLR family pyrin domain containing 1)
- N4BP1 (NEDD4 binding protein 1)
- MAP3K4 (mitogen-activated protein kinase kinase kinase 4)
- OPN5 (opsin 5)
- EGFR (epidermal growth factor receptor)
- POLK (DNA polymerase kappa)
- PARP1 (poly(ADP-ribose) polymerase 1)
- IL12A (interleukin 12A)
- DCUN1D3 (defective in cullin neddylation 1 domain containing 3)
- H2AC25 (H2A clustered histone 25)
- MMP2 (matrix metallopeptidase 2)
- MAPK13 (mitogen-activated protein kinase 13)
- MMP3 (matrix metallopeptidase 3 (stromelysin 1, progelatinase))
- XPA (XPA, DNA damage recognition and repair factor)
- BAK1 (BCL2 antagonist/killer 1)
- POLH (DNA polymerase eta)
- RHBDD1 (rhomboid domain containing 1)
- RUVBL2 (RuvB like AAA ATPase 2)
- MMP9 (matrix metallopeptidase 9)
- WRN (WRN RecQ like helicase)
- CERS1 (ceramide synthase 1)
- NEDD4 (NEDD4 E3 ubiquitin protein ligase)
- METTL3 (methyltransferase 3, N6-adenosine-methyltransferase complex catalytic subunit)
- MMP1 (matrix metallopeptidase 1)
- PRKCD (protein kinase C delta)
- CAT (catalase)
- POLD3 (DNA polymerase delta 3, accessory subunit)
- OPN1SW (opsin 1, short wave sensitive)
- STK11 (serine/threonine kinase 11)
- CCND1 (cyclin D1)
- YY1 (YY1 transcription factor)
- SDE2 (SDE2 telomere maintenance homolog)
- TMEM161A (transmembrane protein 161A)
- AQP1 (aquaporin 1)
- XPC (XPC complex subunit, DNA damage recognition and repair factor)
- SMPD1 (sphingomyelin phosphodiesterase 1)
- DHX36 (DEAH-box helicase 36)
- MAP3K20 (mitogen-activated protein kinase kinase kinase 20)
- IL12B (interleukin 12B)
- ATR (ATR serine/threonine kinase)
- ERCC1 (ERCC excision repair 1, endonuclease non-catalytic subunit)
- OPN3 (opsin 3)
- INO80 (INO80 complex ATPase subunit)
